Relations of Homo sapiens IQCE in curated interaction databases, through Pathway Commons

IQCE interacts with ARL10 (BioGRID) [PMID 35844135]; CALM1 (IntAct/BioGRID) [PMID 25416956, 32296183]; CALM2 (IntAct/BioGRID) [PMID 25416956, 32296183]; CALM3 (IntAct/BioGRID) [PMID 25416956, 32296183]; CARD9 (IntAct/BioGRID) [PMID 24722188]; CEP70 (IntAct/BioGRID) [PMID 24722188]; CLEC11A (BioGRID) [PMID 33961781]; CRK (IntAct/BioGRID) [PMID 35044719]; DISC1 (IntAct) [PMID 31413325]; GOLGA2 (IntAct/BioGRID) [PMID 24722188]; GPSM3 (IntAct/BioGRID) [PMID 32296183]; H1-2 (IntAct/BioGRID) [PMID 30021884]; HNRNPF (IntAct/BioGRID) [PMID 32296183]; HOOK2 (IntAct/BioGRID) [PMID 24722188]; LZTS2 (IntAct/BioGRID) [PMID 24722188]; MCC (BioGRID) [PMID 33961781]; MGAT5B (BioGRID) [PMID 32296183]; MTUS2 (IntAct/BioGRID) [PMID 24722188]; MYC (IntAct) [PMID 21150319]; MYL12B (BioGRID) [PMID 33961781]; PSMA3 (IntAct/BioGRID) [PMID 24722188, 25416956]; PSMD14 (BioGRID) [PMID 30745168]; RFFL (IntAct/BioGRID) [PMID 26186194, 28514442, 33961781]; RIGI (BioGRID) [PMID 32513696]; RNF123 (BioGRID) [PMID 29676528].
IQCE interacts with RPGRIP1 (IntAct/BioGRID) [PMID 24722188]; SOX2 (BioGRID) [PMID 34732716]; SPAG5 (IntAct/BioGRID) [PMID 24722188]; TOP3B (BioGRID) [PMID 35748872]; TRIM23 (IntAct/BioGRID) [PMID 24722188]; TRIM27 (IntAct/BioGRID) [PMID 24722188]; TTC23 (IntAct/BioGRID) [PMID 32296183, 33961781]; TTC23L (IntAct/BioGRID) [PMID 24722188, 26186194, 28514442, 33961781].